# olanzapine

Organism: Homo sapiens
Source: Harmonizome dataset CTD Gene-Chemical Interactions
Set type: chemical
Association: gene-chemical associations by manual literature curation
Measurement: association by literature curation

A benzodiazepine that has formula C17H20N4S. (Chemical Entities of Biological Interest Ontology, CHEBI_7735)

Genes (52):
- ABCB1 (ATP binding cassette subfamily B member 1)
- ABCB11 (ATP binding cassette subfamily B member 11)
- ABCG2 (ATP binding cassette subfamily G member 2 (JR blood group))
- ACOX1 (acyl-CoA oxidase 1)
- AGRP (agouti related neuropeptide)
- AKT1 (AKT serine/threonine kinase 1)
- APOC3 (apolipoprotein C3)
- APP (amyloid beta precursor protein)
- AQP4 (aquaporin 4)
- BAX (BCL2 associated X, apoptosis regulator)
- BCL2 (BCL2 apoptosis regulator)
- BDNF (brain derived neurotrophic factor)
- CAMK2A (calcium/calmodulin dependent protein kinase II alpha)
- CAT (catalase)
- CHRM1 (cholinergic receptor muscarinic 1)
- CPT2 (carnitine palmitoyltransferase 2)
- CREB1 (cAMP responsive element binding protein 1)
- CYP1A2 (cytochrome P450 family 1 subfamily A member 2)
- DAB1 (DAB adaptor protein 1)
- DRD2 (dopamine receptor D2)
- DRD3 (dopamine receptor D3)
- FOS (Fos proto-oncogene, AP-1 transcription factor subunit)
- FOSL1 (FOS like 1, AP-1 transcription factor subunit)
- GAD1 (glutamate decarboxylase 1)
- GAD2 (glutamate decarboxylase 2)
- GSK3B (glycogen synthase kinase 3 beta)
- HRH1 (histamine receptor H1)
- HTR2A (5-hydroxytryptamine receptor 2A)
- HTR2C (5-hydroxytryptamine receptor 2C)
- HTR6 (5-hydroxytryptamine receptor 6)
- INS (insulin)
- JAK2 (Janus kinase 2)
- KCNH2 (potassium voltage-gated channel subfamily H member 2)
- KCNIP3 (potassium voltage-gated channel interacting protein 3)
- LEP (leptin)
- MTHFR (methylenetetrahydrofolate reductase)
- NEDD4 (NEDD4 E3 ubiquitin protein ligase)
- NPY (neuropeptide Y)
- POMC (proopiomelanocortin)
- PPARG (peroxisome proliferator activated receptor gamma)
- PRL (prolactin)
- RELN (reelin)
- RGS7 (regulator of G protein signaling 7)
- SHBG (sex hormone binding globulin)
- SLC22A2 (solute carrier family 22 member 2)
- SNAP25 (synaptosome associated protein 25)
- SOD1 (superoxide dismutase 1)
- SREBF1 (sterol regulatory element binding transcription factor 1)
- SREBF2 (sterol regulatory element binding transcription factor 2)
- STAT3 (signal transducer and activator of transcription 3)
- TH (tyrosine hydroxylase)
- VLDLR (very low density lipoprotein receptor)

Link: http://ctdbase.org/detail.go?type=chem&acc=C076029
